# ITGA6

Organism: Homo sapiens
Source: miEAA, NPInter mature

microRNAs (29):
hsa-miR-125b-2-3p hsa-miR-126-3p hsa-miR-141-3p hsa-miR-15b-5p hsa-miR-186-3p hsa-miR-196a-3p hsa-miR-200a-3p hsa-miR-205-3p hsa-miR-25-3p hsa-miR-3136-5p hsa-miR-3165 hsa-miR-32-3p hsa-miR-363-3p hsa-miR-367-3p hsa-miR-377-3p hsa-miR-4261 hsa-miR-4275 hsa-miR-4329 hsa-miR-487b-3p hsa-miR-499a-3p hsa-miR-502-3p hsa-miR-521 hsa-miR-548l hsa-miR-548p hsa-miR-649
hsa-miR-708-3p hsa-miR-802 hsa-miR-92a-1-5p hsa-miR-92b-3p
